# endoplasmic reticulum

Organism: Macaca mulatta
Source: Gene Ontology annotations
Aspect: cellular component
Further genes annotated only to more specific terms: 640
Evidence codes: IBA biological aspect of ancestor; IEA electronic annotation; ISS sequence or structural similarity

The irregular network of unit membranes, visible only by electron microscopy, that occurs in the cytoplasm of many eukaryotic cells. The membranes form a complex meshwork of tubular channels, which are often expanded into slitlike cavities called cisternae. The ER takes two forms, rough (or granular), with ribosomes adhering to the outer surface, and smooth (with no ribosomes attached).

Genes annotated directly (21):
- RAB1A (RAB1A, member RAS oncogene family): is active in, IEA | located in, IEA
- SPAST (spastin): located in, IEA | colocalizes with, IEA
- UVRAG (UV radiation resistance associated): located in, IEA | part of, IEA
- RSAD2 (radical S-adenosyl methionine domain containing 2): is active in, IBA | located in, IEA | part of, IEA
- UFSP2 (UFM1 specific peptidase 2): is active in, IEA; IBA | located in, IEA
- TLR9 (toll like receptor 9): is active in, IEA | located in, IEA
- PDE2A3: located in, ISS
- MLC1 (modulator of VRAC current 1): is active in, IBA | located in, IEA; ISS
- RNF115 (ring finger protein 115): is active in, IBA; IEA
- PRXL2B (peroxiredoxin like 2B): located in, IEA; ISS (part of motor neuron; part of ventral root of spinal cord; part of glial cell; part of spinal cord; part of dorsal horn of spinal cord) PMID:18006499
- PCK1 (phosphoenolpyruvate carboxykinase 1): is active in, IEA | located in, IEA
- ADPGK (ADP dependent glucokinase): is active in, IBA | part of, IEA
- HSD17B3 (hydroxysteroid 17-beta dehydrogenase 3): located in, IEA | is active in, IBA; IEA
- TMEM97 (transmembrane protein 97): is active in, IBA; IEA
- SAYSD1 (SAYSVFN motif domain containing 1): is active in, IBA; IEA
- ANKRD13C (ankyrin repeat domain 13C): colocalizes with, IBA | located in, IEA
- AGR2 (anterior gradient 2, protein disulphide isomerase family member): is active in, IBA; IEA | located in, IEA
- H6PD (hexose-6-phosphate dehydrogenase/glucose 1-dehydrogenase): is active in, IBA; IEA | located in, IEA
- CYBC1 (cytochrome b-245 chaperone 1): is active in, IBA; IEA | located in, IEA
- CDS1 (CDP-diacylglycerol synthase 1): located in, ISS; IEA
- METTL9 (methyltransferase 9, His-X-His N1(pi)-histidine): is active in, IEA; IBA

Genes annotated directly: located in, IEA (601):
TMX1 NOX4 FKBP14 SRP68 EMID1 SLC27A1 MAP2K2 FAM20A SMO AIFM3 MIA2 HACD3 RPS3 AMBP RPS20 GANAB TRPM1 TMCC3 VASH1 SELENOK THY1 CRELD2 RRBP1 TPBG PXDN
GRIK5 MYDGF GPC2 PKD2 BFAR KDELR1 RTN3 ATP8B1 A0A5F8APL3 MANF UBQLN1 ITPR3 TMEM120A BCHE TSPO2 MAL UGT1A1 CATSPER3 ARSA LCTL SEC61B VMA12 DLG1 HERPUD1 PLEKHF2
DHH TMCC2 HACD4 ATG4B MAP2K1 PKD2L1 SLC39A6 CTSW EXTL2 ERO1B FIBIN DTNBP1 CASP4 PACS2 PSMF1 TRAPPC4 PLD3 TMEM119 GDPD1 CLEC2D SEL1L GRIN2A LOC114675515 FDFT1 RETREG3
HSD17B11 CCDC47 DLG4 FGFR3 HSD3B1 SLC10A7 HSPA5 CIB1 DNAJB12 RAB3GAP1 NRROS ESYT1 CCDC88B PPIB ARCN1 RAPGEF3 PKD1 APP PRNP APOE VCAM1 VAPA RETREG1 POFUT2 PSEN2
PHTF1 CKAP4 TBXAS1 ATF6 TRAPPC5 KCNG3 ITGA8 SEC23IP HADHB GPR37 PLD4 SPTSSA TMTC1 KEAP1 VRK2 RPN2 NAT8 A0A5F8AN00 DUOXA2 RETREG2 CREB3 SSR4 PRKCD RINT1 TRAPPC2
TMEM117 PHEX HDLBP TMCO1 USP20 DNAJC10 BCL2L1 WFS1 SREBF2 HSD3B2 DDRGK1 RPLP1 CPQ JAGN1 SLC36A1 THADA ARSL ERLIN2 JPH3 RPL10A MAMU-F SEC23A ERAP1 EXT1 CREB3L2
SORL1 PTGES VCP ELOVL2 PIGZ MAMDC2 OS9 TOR1A KCNQ1 PGS1 P4HA1 SRP54 PLPBP MED8 SERPINA1 JMJD8 SARAF GET3 MSRB3 LRRC59 ATP2B2 LRBA ITPR1 SPINK5 SLC27A2
SCARA3 ATL2 NOTCH1 RTN4R F7HKL3 HYOU1 ATP8A1 TMEM132A MARCHF2 CLN5 TRAPPC2L GJA1 WLS TRAPPC6A SEMA4F POGLUT1 UFM1 APBB2 TMEM50A LOC100425888 TOR2A RPL38 WNT3 PTN KIFAP3
GPX7 APOB TAPBPL P2RY13 SHH PRCD OGN MOSPD2 ATP1A3 APOC1 SOAT2 MOGS ERLIN1 TRIM59 GPAA1 LNPK LMAN1 LRRC8C ATP2A3 ALDH3A1 CALR CASP12 DNAJB9 NKPD1 EXTL3
STOM TLR7 FKTN APEX1 TMPRSS3 ORMDL1 ASCC3 ITGA5 USP25 OSTC CYB5R3 RNF183 KDR UBQLN4 TMEM50B APH1A IER3IP1 CLN6 RAP1GDS1 DNAJB14 SELENOM TMEM258 COL1A2 HM13 CAVIN1
SCD RTN1 RPL24 REEP2 CREB3L3 CREG2 NBAS RER1 HYAL3 P4HA2 CGRRF1 EMC1 XBP1 MYOC ATG2B PINK1 TMEM100 BECN1 HAX1 UBAC2 CD1D SEC16B ECPAS CALCRL PANX1
STAU2 PIEZO1 MAGT1 UBXN8 BOK LCN2 CAV3 SGPP1 SLC35D1 CCDC88A PKHD1 DUOX1 ASB11 RNF139 F10 MAMU-DOB LRP2 FAIM2 TRAPPC3 LRP6 LRRTM1 DSE SELENOT FNDC5 NPC1
DPM1 RPL9 AUP1 MINAR2 IFIT2 PDCL3 RASGRF2 CES2 UBXN1 ZW10 SPCS3 LARS1 SSR2 PTPN2 COL6A1 CLEC18A MOGAT2 RTN2 SLC26A11 BCAP31 CNIH4 UNC93B1 PCYT1B ABCA8 YKT6
RPS27L ARMC10 SDF2 KTN1 REEP4 PEX16 AHSA1 LRP5 VKORC1L1 RPN1 PLA2G2A MR1 TOR1B CD74 SNX10 PTGS2 SEC61A1 RPS16 ATL3 DBI GPR85 TMBIM6 SEC23B PYCARD JPH1
GRAMD1B FGB DDOST HS1BP3 LACC1 TRAM1 RTN4 UBXN2B TRAPPC1 LOC713332 THBS4 EXT2 ABCA4 CIDEC DERL2 ARSG CCDC3 SEC16A TPST2 DNASE1L1 PARP16 ADAMTS9 VTN YIPF4 LPCAT3
PARK7 FAM161B CPT1C NCK1 SMPD3 ZFYVE27 DHCR7 COMT RIPK2 SULF2 COL11A1 AMBRA1 VCPIP1 SLC27A5 SLC35D3 CHERP SAMD8 CLIC1 DNM1L HSD17B13 PIGG TM7SF2 NT5C3A CLN3 PLCD4
GBA1 CALR3 ACSBG1 ORMDL2 MMP27 CLU AGMO CDS2 ALG13 SQSTM1 RNF13 SLC27A4 GIGYF2 ZP2 COL26A1 RPS5 RNF122 DERL1 CNPY3 MYLK2 EMC6 PSEN1 PSMB8 THBS1 TOR3A
YIPF6 PXDNL LYPLA1 TMC6 MPDU1 LRRK2 GRN PDZD2 CLEC14A RPL14 GHDC BCL2 CLGN CUBN SEC31B CREB3L4 AQP11 EMC2 ACO1 P4HA3 FMO5 SAR1B HACD2 CD320 TAS2R16
STYXL1 BCL2L10 NBEAL2 CAMLG VWF TBC1D20 PUM3 CYP2S1 ATP10D LOC715641 YTHDC2 BAK1 KCNJ12 ITPR2 DDX41 SYVN1 TMC8 AGA GBA2 MOGAT1 RNF185 STC2 ZDHHC13 IHH LDAH
PRKCA SRP72 ATL1 ARSF SLURP2 HMGCR UFL1 UBE2J2 CYB561D2 SV2A FKBP7 TRAPPC6B DNAJC1 REEP5 CEMIP TMED2 SEC31A MARCHF6 CNBP MARCHF5 B3GALNT2 YIPF5 STAU1 SGPP2 KDSR
SOAT1 LRPAP1 CRAT ZNF346 RNF19B HTT PEX3 SLC22A13 NPLOC4 ATP10A DNASE1L3 STING1 ELOVL5 ELOVL3 DGAT2 LOXL2 YIF1B ZFYVE1 A0A5F8A1N8 BRSK2 CYP46A1 MTMR9 A0A5F8AUC0 GGH SPHK2
HACE1 GDPD3 IKBIP SDF2L1 ALDH3A2 CPED1 NSG1 CREB3L1 ELOVL6 TMTC2 NCK2 TENM2 SERAC1 PSENEN CLCC1 PIP4K2C ERGIC3 EMD PRKCE TAFA1 RPL18 FURIN RPS14 LRAT RPL5
ATP2A2 CTTN PEF1 NHLRC1 LOC718909 RPL13 ELOVL7 CLPTM1L PIGV LIMK2 PROM1 ELOVL1 RHBDF1 ARL6IP1 CALU PMEL ERAP2 ERLEC1 BCAP29 A0A5F7ZAC5 STT3B CAPN2 FAU TRAPPC3L DHCR24
PHTF2 CISD2 MBOAT7 MTDH GLUD1 NCSTN EHD4 TCL1A SLC39A7 SCN5A CANX A1CF SEC63 A0A5F8AIM9 TRPM4 MS4A4A TMT1A ARB2A LSG1 RGMA NFE2L1 CERT1 CTSZ ITPKB BACE1
DUS2

Genes annotated directly: is active in, IBA (100):
TMED4 USO1 SMPD2 PRSS50 GIMAP1 ZDHHC15 EEF1E1 CA4 BNIP3 RCN1 PLOD1 ZDHHC21 ACSL4 A0A1D5Q6J4 LOC114675575 PIGW ATP11C UGGT2 LOC100428304 ATP2C2 DPM2 PORCN EI24 GIMAP2 ZDHHC20
ACBD6 TLCD3A COPG1 MAN1A1 CASQ2 LOC708053 LPGAT1 TMX3 P3H3 LOC114669852 PIGP GSG1 HSPBP1 USE1 UBXN10 F7FG46 ZDHHC18 RAB19 ERG28 CDC50B TEX2 GOLT1A PDIA5 TBC1D30 FAF1
PDILT ALG1 STARD4 SHISA2 SACM1L ERP27 CWH43 PIGQ SDF4 MGAT4A ALG3 PPP1R15B COPG2 PGAP1 SSR3 MAN1C1 DHDDS ALG10 KSR1 PIGL RESP18 ZDHHC23 PGRMC1 CNPY1 UGT8
ATP2C1 AGPAT5 SQLE CERS5 RNF149 SUMF2 RCN3 MGAT4B LOC114669717 ZDHHC3 MGST3 ZDHHC1 MAN1A2 RAB1B TMED6 PNPLA6 PLOD2 NDFIP1 RCN2 CERS4 PDIA2 ZDHHC7 LOC716637 TMED5 ZDHHC24

Genes annotated directly: located in, IEA; ISS (14):
- ADIPOQ (adiponectin, C1Q and collagen domain containing)
- ANGEL1 (angel homolog 1)
- ATP10B (ATPase phospholipid transporting 10B (putative))
- CHI3L1 (chitinase 3 like 1)
- ELOVL4 (ELOVL fatty acid elongase 4)
- GPER1 (G protein-coupled estrogen receptor 1)
- LRTOMT (leucine rich transmembrane and O-methyltransferase domain containing)
- LYNX1 (Ly6/neurotoxin 1)
- NLRP3 (NLR family pyrin domain containing 3)
- PCSK9 (proprotein convertase subtilisin/kexin type 9)
- PROC (protein C, inactivator of coagulation factors Va and VIIIa)
- PTGIS (prostaglandin I2 synthase)
- SULF1 (sulfatase 1)
- TP53 (tumor protein p53)

Genes annotated directly: is active in, IBA | located in, IEA (134):
- ACER1 (alkaline ceramidase 1)
- ACSL3 (acyl-CoA synthetase long chain family member 3)
- ACSL5 (acyl-CoA synthetase long chain family member 5)
- ACSL6 (acyl-CoA synthetase long chain family member 6)
- AGPAT2 (1-acylglycerol-3-phosphate O-acyltransferase 2)
- AGPAT3 (1-acylglycerol-3-phosphate O-acyltransferase 3)
- AGR3 (anterior gradient 3, protein disulphide isomerase family member)
- ALOX5AP (arachidonate 5-lipoxygenase activating protein)
- AMFR (autocrine motility factor receptor)
- ANKLE2 (ankyrin repeat and LEM domain containing 2)
- ARV1 (ARV1 homolog, fatty acid homeostasis modulator)
- ASPH (aspartate beta-hydroxylase)
- BNIP1 (BCL2 interacting protein 1)
- C19H19orf12 (chromosome 19 C19orf12 homolog)
- CASQ1 (calsequestrin 1)
- CDC50A (cell division cycle 50 P4-ATPase accessory subunit A)
- CDKAL1 (CDK5 regulatory subunit associated protein 1 like 1)
- CERS1 (ceramide synthase 1)
- CERS2 (ceramide synthase 2)
- CERS3 (ceramide synthase 3)
- CLN8 (CLN8 transmembrane ER and ERGIC protein)
- CRTAP (cartilage associated protein)
- CST7 (cystatin F)
- CYP19A1 (cytochrome P450 family 19 subfamily A member 1)
- DHRS1 (dehydrogenase/reductase 1)
- DNAJB11 (DnaJ heat shock protein family (Hsp40) member B11)
- DNAJC3 (DnaJ heat shock protein family (Hsp40) member C3)
- EBPL (EBP like)
- ENTPD5 (ectonucleoside triphosphate diphosphohydrolase 5)
- ERGIC1 (endoplasmic reticulum-golgi intermediate compartment 1)
- ERN1 (endoplasmic reticulum to nucleus signaling 1)
- ERN2 (endoplasmic reticulum to nucleus signaling 2)
- FA2H (fatty acid 2-hydroxylase)
- FAF2 (Fas associated factor family member 2)
- FATE1 (fetal and adult testis expressed 1)
- FICD (FIC domain protein adenylyltransferase)
- FKBP10 (FKBP prolyl isomerase 10)
- G6PC1 (glucose-6-phosphatase catalytic subunit 1)
- G6PC2 (glucose-6-phosphatase catalytic subunit 2)
- G6PC3 (glucose-6-phosphatase catalytic subunit 3)
- GIMAP8 (GTPase, IMAP family member 8)
- GOLT1B (golgi transport 1B)
- GPAT3 (glycerol-3-phosphate acyltransferase 3)
- GPAT4 (glycerol-3-phosphate acyltransferase 4)
- HHAT (hedgehog acyltransferase)
- HMGCLL1 (3-hydroxy-3-methylglutaryl-CoA lyase like 1)
- HMOX1 (heme oxygenase 1)
- HSD17B12 (hydroxysteroid 17-beta dehydrogenase 12)
- HSP90B1 (heat shock protein 90 beta family member 1)
- INSIG1 (insulin induced gene 1)
- INSIG2 (insulin induced gene 2)
- KCNRG (potassium channel regulator)
- KLHL14 (kelch like family member 14)
- LCLAT1 (lysocardiolipin acyltransferase 1)
- LOC716654 (torsin A interacting protein 2)
- LPCAT2 (lysophosphatidylcholine acyltransferase 2)
- LPCAT4 (lysophosphatidylcholine acyltransferase 4)
- LTC4S (leukotriene C4 synthase)
- MAN1B1 (mannosidase alpha class 1B member 1)
- MGAT4D (MGAT4 family member D)
- MGST2 (microsomal glutathione S-transferase 2)
- MRAP (melanocortin 2 receptor accessory protein)
- MTTP (microsomal triglyceride transfer protein)
- NDFIP2 (Nedd4 family interacting protein 2)
- NENF (neudesin neurotrophic factor)
- NSDHL (NAD(P) dependent 3-beta-hydroxysteroid dehydrogenase NSDHL)
- P3H1 (prolyl 3-hydroxylase 1)
- P3H2 (prolyl 3-hydroxylase 2)
- P3H4 (prolyl 3-hydroxylase family member 4 (inactive))
- P4HB (prolyl 4-hydroxylase subunit beta)
- PCYT1A (phosphate cytidylyltransferase 1A, choline)
- PDIA3 (protein disulfide isomerase family A member 3)
- PDIA4 (protein disulfide isomerase family A member 4)
- PDIA6 (protein disulfide isomerase family A member 6)
- PEMT (phosphatidylethanolamine N-methyltransferase)
- PGRMC2 (progesterone receptor membrane component 2)
- PLA2G4A (phospholipase A2 group IVA)
- PNLDC1 (PARN like ribonuclease domain containing exonuclease 1)
- PNPLA7 (patatin like phospholipase domain containing 7)
- POMGNT2 (protein O-linked mannose N-acetylglucosaminyltransferase 2 (beta 1,4-))
- POMT1 (protein O-mannosyltransferase 1)
- PPP1R15A (protein phosphatase 1 regulatory subunit 15A)
- PRDX4 (peroxiredoxin 4)
- PRKN (parkin RBR E3 ubiquitin protein ligase)
- PTPN1 (protein tyrosine phosphatase non-receptor type 1)
- RHBDD1 (rhomboid domain containing 1)
- RIC3 (RIC3 acetylcholine receptor chaperone)
- RNF103 (ring finger protein 103)
- RNF128 (ring finger protein 128)
- RNF5 (ring finger protein 5)
- RNFT1 (ring finger protein, transmembrane 1)
- SERP1 (stress associated endoplasmic reticulum protein 1)
- SERP2 (stress associated endoplasmic reticulum protein family member 2)
- SERPINH1 (serpin family H member 1)
- SEZ6L (seizure related 6 homolog like)
- SGPL1 (sphingosine-1-phosphate lyase 1)
- SHISA5 (shisa family member 5)
- SIGMAR1 (sigma non-opioid intracellular receptor 1)
- SLC30A1 (solute carrier family 30 member 1)
- SMIM14 (small integral membrane protein 14)
- SPTLC1 (serine palmitoyltransferase long chain base subunit 1)
- STIM1 (stromal interaction molecule 1)
- STIM2 (stromal interaction molecule 2)
- STX18 (syntaxin 18)
- SURF4 (surfeit 4)
- TBL2 (transducin beta like 2)
- TECRL (trans-2,3-enoyl-CoA reductase like)
- TMED1 (transmembrane p24 trafficking protein 1)
- TMED10 (transmembrane p24 trafficking protein 10)
- TMED3 (transmembrane p24 trafficking protein 3)
- TMED9 (transmembrane p24 trafficking protein 9)
- TMEM129 (transmembrane protein 129, E3 ubiquitin ligase)
- TMEM151A (transmembrane protein 151A)
- TMEM203 (transmembrane protein 203)
- TMEM214 (transmembrane protein 214)
- TMEM247 (transmembrane protein 247)
- TMEM259 (transmembrane protein 259)
- TMEM35A (transmembrane protein 35A)
- TMEM98 (transmembrane protein 98)
- TMF1 (TATA element modulatory factor 1)
- TMTC3 (transmembrane O-mannosyltransferase targeting cadherins 3)
- TMTC4 (transmembrane O-mannosyltransferase targeting cadherins 4)
- UBIAD1 (UbiA prenyltransferase domain containing 1)
- UBXN4 (UBX domain protein 4)
- UGGT1 (UDP-glucose glycoprotein glucosyltransferase 1)
- VMA22 (vacuolar ATPase assembly factor VMA22)
- VMP1 (vacuole membrane protein 1)
- ZDHHC14 (zinc finger DHHC-type palmitoyltransferase 14)
- ZDHHC19 (zinc finger DHHC-type palmitoyltransferase 19)
- ZDHHC2 (zinc finger DHHC-type palmitoyltransferase 2)
- ZDHHC22 (zinc finger DHHC-type palmitoyltransferase 22)
- ZDHHC4 (zinc finger DHHC-type palmitoyltransferase 4)
- ZDHHC6 (zinc finger DHHC-type palmitoyltransferase 6)
- ZFAND2B (zinc finger AN1-type containing 2B)

Genes annotated directly: located in, IEA | is active in, IBA (42):
FKBP2, ACSL1, KDELR3, ZDHHC9, ATP11B, BNIP3L, SEZ6, AGPAT1, TMEM64, TICAM2, EDEM2, CYB5R4, TMEM33, SLC30A9, EDEM3, SEZ6L2, SIL1, POFUT1, CERS6, KDELR2, EDEM1, LPCAT1, UBE2G2, PLOD3, TECR,
LOC699486, SSR1, ICMT, POMT2, NECAB3, UBXN2A, SUMF1, TLCD3B, INPP5K, MLEC, ERP29, ATP11A, ERGIC2, ZDHHC12, FKBP9, PSMG1, SRD5A3

Genes annotated directly: is active in, IEA (25):
VPS13A, SPG11, TMX4, POFUT4, TGDS, HSD11B1, ZNRF4, EIF2AK3, CYP17A1, MTOR, RNF186, TAB1, CIDEB, RICTOR, MAPKAP1, UMOD, HSD17B6, TAB3, HSD17B8, YWHAE, LPIN1, GDI1, PPP1CA, PDCL2, DBNDD2

Genes annotated directly: located in, IEA | is active in, IEA (4):
ERO1A, SIRT6, VHL, MESD

Genes annotated directly: part of, IEA (7):
- BET1 (Bet1 golgi vesicular membrane trafficking protein)
- CNR2 (cannabinoid receptor 2)
- CRABP2 (cellular retinoic acid binding protein 2)
- ELAVL1 (ELAV like RNA binding protein 1)
- FOS (Fos proto-oncogene, AP-1 transcription factor subunit)
- SLC35A2 (solute carrier family 35 member A2)
- SLC35B4 (solute carrier family 35 member B4)

Genes annotated directly: colocalizes with, IEA (4):
EEF1B2, LEMD2, MYO5A, SDR16C5

Identifier: GO:0005783
Synonyms: ER
Parent terms: is a intracellular membrane-bounded organelle; part of cytoplasm; part of endomembrane system
Child terms with annotated genes: endoplasmic reticulum lumen (120); smooth endoplasmic reticulum (14); rough endoplasmic reticulum (52); sarcoplasmic reticulum (54); endoplasmic reticulum quality control compartment (20); endoplasmic reticulum exit site (30); perinuclear endoplasmic reticulum (18); endoplasmic reticulum subcompartment (955); endoplasmic reticulum protein-containing complex (110)
